# positive regulation of cell growth involved in cardiac muscle cell development (GO:0061051)

Organism: Rattus norvegicus
Source: miEAA, GO Annotations indirect mature

microRNAs (13):
- rno-miR-200a-3p
- rno-miR-34a-5p
- rno-miR-93-5p
- rno-miR-206-3p
- rno-miR-30e-5p
- rno-miR-9a-5p
- rno-miR-320-3p
- rno-miR-138-5p
- rno-miR-543-5p
- rno-miR-140-5p
- rno-miR-290
- rno-miR-26b-5p
- rno-miR-1-3p
